Organism: Macaca mulatta
Source: Gene Ontology annotations
Aspect: biological process
Evidence codes: IBA biological aspect of ancestor; IEA electronic annotation

Genes annotated directly (1):
- FERMT3 (FERM domain containing kindlin 3): involved in, IEA; IBA

Genes annotated directly: involved in, IEA (8):
MZB1, CX3CL1, FN1, FERMT2, COL16A1, ITGB1BP1, TLN1, KRIT1

GO term: integrin activation
The aggregation, arrangement and bonding together of an integrin, a heterodimeric adhesion receptor formed by the non-covalent association of particular alpha and beta subunits, that lead to the increased affinity of the integrin for its extracellular ligands.
Identifier: GO:0033622
Synonyms: integrin complex activation; integrin complex assembly
Parent terms: is a protein-containing complex assembly
